Cortical amygdalar area, posterior part, medial zone, layer 3
Mus musculus (genes given as human orthologs), Harmonizome dataset Allen Brain Atlas Adult Mouse Brain Tissue Gene Expression Profiles

Set type: tissue
Association: gene-tissue associations by differential expression of gene across tissues
Measurement: gene expression by in situ hybridization

High expression (720):
SMOC1, PEA15, TRH, KCTD6, SERTM1, KCNC4, SLC2A3, NCAM2, OXTR, COL23A1, ARMC10, SDC3, AK5, SMPD4, CIMAP2, SSR3, PTPN1, RXRG, PDCD4, MAPK8IP2, LHX2, SSTR1, AP5M1, NVL, MET,
WDR13, BCL2L2, POMK, C11orf65, YIPF5, HPS1, TRHR, GABRA3, XRCC6, CDH13, PKHD1, KLRG1, SLC16A14, ILKAP, POGLUT2, CMTM4, ACVR2A, CHMP2B, PROZ, CRIM1, GRHL1, SLC30A3, UXS1, TNFSF4, GRXCR2,
FAM241B, PLCZ1, MTFP1, SPEM1, GPS2, ZXDC, KCTD4, RAB27A, CPD, SIX1, SORBS2, ERLEC1, CSRNP2, MIP, TXNDC9, PLXND1, ERC2, NR2F1, LMAN2L, SWI5, RAPGEF4, LYPD1, FEM1A, PTBP3, FOXO1,
INTS13, DACH1, DPM1, CEP170B, SLC4A10, CLSPN, MYH11, MACC1, GINS3, MSH3, ELMO2, HRAS, PRKAG2, TMEM9, MAGEB5, FYCO1, PPP2CA, SLC2A9, DIO3, CCDC42, PAK3, ZBTB35, CUL1, THRA, CHST1,
CARM1, PRKCZ, TRUB1, RNF130, NHSL1, MACIR, RPS6KB1, XPO7, HINFP, SERP2, YAP1, C6orf141, BRINP3, CDRT4, ABTB1, GRK3, HNF1B, B3GNT4, KRAS, MEIG1, CAMK2D, EGLN2, EIF2B2, MOXD1, CMPK1,
CCNY, GPRASP1, NOP16, CPNE2, EIF4EBP2, TCEAL9, FHIP1A, MESP1, LANCL2, BTG3, OTULINL, CADPS2, WDR74, FBXL6, PSMB5, PFKFB4, NME8, RNPEPL1, C8orf58, DNAJB11, GSDMA, CDK9, UNC5A, CHCHD6, COPS8,
PGBD1, TIA1, B4GALNT3, DPM2, PPP1R7, MARCKSL1, RGL1, SAA1, NFU1, SELENOT, IFT38, FZD3, ANKRD10, RAB11FIP3, ZNF226, CMBL, RNF121, NKAIN2, GNPAT, DPY30, HSD17B10, KCNV2, FAM181B, SGCE, HNRNPK,
SHMT1, ACOT12, TPM3, USP16, GMIP, NLE1, PPOX, GDAP1L1, RNF167, SEC63, NOL11, UNC5D, STRC, DPPA2, SLC15A1, AUP1, SPNS2, PRRC2B, SLC25A22, TWSG1, TRMT5, MDP1, AP3M2, ERN2, ARHGAP17,
ENTR1, GPR85, L2HGDH, MCEE, NEGR1, XPOT, OR1N2, TRIM24, VPS26B, CPT1C, RGS14, CHIC2, DUSP26, SMAD3, LRRN2, CLDN19, NKIRAS2, AUTS2, ABHD16A, PDK1, POFUT4, CNOT1, TRPC7, RASGEF1A, TRIM25,
CCNB3, NECTIN1, IL27, EIF3G, USP53, KCNF1, EDAR, TSPAN13, PRKAR1A, CA4, EIF3B, E2F4, SLC16A2, FBXO6, STN1, ANKS4B, EIF2S1, TMEM179B, MAPK3, CRTC2, MAEL, FBXO21, CDC14B, DENND1A, CENPN,
MAPKAPK2, LY6H, TRPC4AP, DDX25, SLC2A10, SHTN1, SIDT1, KCNG3, MRPS31, ARMC7, LRRC57, SDCBP2, PSAP, EIF4G3, ST14, USP42, KIN, FILIP1, GATB, FIBCD1, SLK, RCC1L, PTGER4, TRAPPC6B, EMC3,
USP24, SLC17A4, FNDC7, DLG5, KRT23, CEP15, ZDHHC6, SLC35G6, PLXNC1, ACTN4, WNT8A, SF3A1, RAP2A, KREMEN2, SPACA1, SOWAHA, RASAL1, IL17D, HTR3A, TFPT, PRPF8, TOX3, HLCS, GABRB1, PLEK2,
ZNF148, HBS1L, FBXL16, SMPDL3B, SUGP2, CELF3, PTPRK, POC1A, FAM111A, NAA40, TOMM6, CDH4, ERCC3, PCDH17, GJB2, ASCC2, STIM1, TMEM183A, TSR3, ANKLE2, FBH1, GORASP1, TADA2A, CCDC137, AZIN1,
TRAFD1, ADCY9, ERLIN1, GMDS, SLC44A3, ATP5IF1, GAL3ST3, PRR12, EFTUD2, THBS3, INTS4, HNRNPD, KBTBD7, EIF3C, ADGRL2, RFX3, EML6, TBPL1, CABIN1, NELL2, MACO1, RPS7, DBN1, NXNL1, XDH,
SEPTIN6, ZNF316, NABP2, GPR162, C12orf57, SMARCE1, RNF10, MRPL27, PUS10, TCEAL5, ANKZF1, NT5DC2, C11orf58, THRB, UNC13B, RAD54L, RNFT1, KCTD16, PRKRIP1, SLC44A4, ARMH3, EPB41L4B, ACTR2, SYN2, NLRP2,
OGA, PICALM, TRMT2A, PIP5K1B, QSOX2, PHYHIP, PPM1G, SLC6A7, TAOK1, CENATAC, GLT8D2, FNBP4, SYT17, CPNE6, MRPL52, FANCE, GPRIN1, GCC2, PBX2, PAX9, C2CD5, ARSA, SLC7A14, PGM2L1, NMT2,
POPDC1, RBM26, ROR1, ABCC6, EEFSEC, ADCY8, COLGALT1, E2F2, VPS4A, C8orf34, RPL31, DERL1, ALKBH2, KNG1, ATP4A, ULBP1, YPEL1, CDKN2C, ATG10, AK2, IL2RG, ABHD16B, RBM10, FAM162A, ATAD1,
HAND1, MBD1, TMLHE, DCTPP1, BCORL1, ACKR1, NIFK, MYBBP1A, NANP, CBR4, EFNA1, PGBDF, DNAJC10, TAP2, MTCL3, HAUS8, SOBP, AP2M1, PPP4R3B, DIABLO, GTF2F2, DNAJC16, TMEM263, OGFOD1, GET4,
ACTG1, AHSG, HMOX2, SNU13, SELENOK, HSF1, PCGF1, ABHD14B, RRP7A, TM4SF4, TNRC6C, LUC7L3, SYT13, PXDN, PI15, MPDZ, ARHGEF5, PTRH2, CHMP1A, PPP6R3, TRPV1, VLDLR, TSPAN33, UCP2, GMPR2,
CD247, DHX30, FCHO2, SHMT2, FGF13, PDC, CNBP, PDE9A, RIOK3, EIPR1, ARF1, TRPC6, IPO13, NEURL1, STC1, ARGLU1, ZKSCAN3, IL25, CD5L, RAX, AP2A2, GDA, RREB1, BOP1, ANKS1B,
BEX1, NADK, RNF207, LMO7, TWF2, RSPO3, OTOL1, ADAM33, NUCB2, SARAF, COX16, B3GALNT1, ZNF362, CALHM5, MPHOSPH6, MPP2, DDAH2, SLC25A23, DHRS11, FNDC3A, TMEM248, CDH7, CBL, STKLD1, SAXO5,
SHPK, YIPF4, HINT2, FGF4, USH1C, COL4A1, STARD7, PHF23, N4BP2L1, LCMT1, CPB1, TTC14, TBC1D10B, ZFP37, EIF4ENIF1, TMEM39B, GJB5, DCTN2, DYRK2, NCOR1, CORO1A, PLEKHA1, LARP1, SHCBP1L, ANGPT2,
ZFP57, FETUB, CRACR2A, HPCAL4, ICA1, PLA2G2C, GNPNAT1, KYNU, FOXD1, GFM2, CETN3, NNMT, RIOX2, YLPM1, PPM1J, NPR3, NAA16, CRB1, GALNT18, CYP3A5, VASH1, PDZRN4, TMIE, CPLX4, CROCC,
PEX3, CRY2, ZIC4, DMBT1, PJA2, RPL22, OSBPL10, VPS37B, CNOT6L, GSPT2, WWP2, RCC1, CHL1, OTOF, COMMD10, AGA, PRKCI, NUP43, CD2BP2, QTRT1, INHA, NFIB, CLIP1, ZNF593, ARHGEF9,
CACNB1, STYK1, ZNF627, UPF1, PPP1R2, ROGDI, TMEM218, WBP11, PDE6A, PPP6R2, TIPE3, IL18BP, PSMD2, ZBTB18, PTPRO, LPL, PKIA, ZNF25, ZCCHC9, EPHA6, PRXL2C, FOXB1, PLPPR1, THOC3, MAN1A2,
ACTL6B, CCND2, CLDN10, DKC1, GPRC6A, ASIC2, DUSP18, GRIA3, ESPNL, GNG7, FGF2, GALNT16, ZNF239, SDHB, PADI6, HNRNPDL, ABL2, SERPINA6, ERCC1, ATP1A1, PSMD10, ZDHHC5, EFNA3, NBEA, RALGPS2,
UBE2A, PXN, TMEM68, SPRYD4, SLTM, OR2T1, FLOT1, ARHGDIA, PITX3, RNF2, RCOR1, AFG3L2, TTC28, ADA, PLPPR5, ATP2B4, CRIPT, KDM4B, DSC3, CYP8B1, SPPL3, GOSR1, DHX33, FBXO45, CEP162,
ATF7IP2, FIZ1, LIPK, GRAMD1A, RIN1, KLK5, ADCY4, ELK1, USP10, TPRG1, MYLK3, RPRM, TRAM1, MPG, RMND1, DPY19L3, KPNA3, KIF15, GTF2F1, TERT, BCAT2, PER2, CCN3, PTH2R, DDX39A,
ABCA8, MYO1H, ATP5PD, FNDC3B, CCDC43, TEX10, ACTN1, BLCAP, RAG1, MAPRE1, PRR3, CEP95, TASP1, IL17RD, IFNAR1, CFAP45, SGIP1, SPTBN4, RTN1, VPS54

Low expression (851):
LRRC10B, SPESP1, VCL, RBPJL, GPR179, DOCK11, RAB44, GEMIN6, UQCC6, PSMB9, UGT8, ALPI, CARMIL1, SPAST, ERN1, RASA4, ENPEP, LGI3, CHML, COX6A1, WDCP, MRPS11, ERGIC2, PPIE, PLEKHG3,
PCDHB8, UBA7, GNRHR, TMEM169, OPALIN, CASP16P, CLDN11, EDN1, TANGO6, TRIM66, TMEM250, LGI4, TPST2, FMO3, DNAH12, PLCB4, SLC25A39, PAQR5, CD3G, AHNAK, FPR2, CCM2, NSMAF, SLC12A2, ABCA7,
G6PD, DNAI2, DGKI, CCR4, GIP, DIP2B, KCNJ10, CDR2L, CLUH, KLHL1, CA2, CAVIN4, GFER, FUNDC2, SETBP1, VWA8, LRRC8C, LIPF, PADI2, PRKCB, COX5A, KCNH2, ADAMTSL3, PTGFR, CEP164,
ERBB3, HCN2, NFATC2, MAP2K6, CDH20, SPAG16, INPP5A, LAMA3, PHACTR4, ARHGEF10L, CREG1, IL17RE, SUCLG1, GSR, MAP7D2, CSRP1, SORBS3, B4GALT4, PCDHB11, CLDN22, FAM170B, H1-3, FHOD3, ZIC5, LGMN,
MVB12A, GOLPH3, NDRG1, GPX4, RASAL3, DBX1, GPC2, KIF13A, TSPAN17, PAX4, AFP, HAO1, DNHD1, REG3A, MSI1, C9orf72, MOBP, PPP1R14A, SNUPN, H1-6, UQCR10, CRYAB, C9orf50, TTYH2, MAG,
ATOSB, RPRD1B, DENND5B, HIVEP1, CADPS, NDUFA12, LYZ, FN3K, ALDH1A1, TRIM16, LPAR1, CAPN5, KLC4, NXPH4, STXBP3, ASPA, PSMC6, DSCC1, MINPP1, PCDHGB3, MBP, SPSB1, SHC1, CTSV, CNTN2,
GRAMD2B, PSMB6, PLBD2, ANXA5, NIF3L1, PHLPP1, NR1H2, SLC35E2B, SYTL2, PCGF2, NDUFA10, SIRT2, RPS6KB2, KLHL9, KCNA2, DESI1, ZPBP, LIN54, CPEB2, FADS6, STK33, TTBK2, KIFC3, CYP2F1, COL11A2,
FNDC5, TUBA3E, TNS1, PSAT1, PLCL1, TOM1L2, CHRNE, PLEKHH1, KIF5A, LOC100507656, SLC38A2, ASB10, FAM170A, USP6NL, CNTN6, NR1I2, EIF4A2, SYT15, POU2F3, CLEC5A, PARVB, PTN, VIM, CD9, LTC4S,
HERPUD1, NMRAL1, NDUFB5, NPC1, VWF, SOD3, NIPAL4, ADGRF4, MAP4K4, ZAN, MOG, METRN, NFASC, SOD1, PHOSPHO1, NUDT18, CLIC4, DNAAF9, PALS2, QRICH2, NDUFAB1, ADSS1, COPA, KLK6, MYO10,
RUFY2, TMEM41B, PPTC7, MCAM, KCNIP4, IDH3B, GSN, QDPR, SLC7A10, CATSPERD, TSC22D3, PTGDS, PAQR8, YES1, EPB41L3, ENPP2, TCIRG1, CNPPD1, ALDH2, HIP1R, TMEM207, HEMK1, CYB5D1, RNF152, LYPLA1,
H3C15, CLDN23, ANO10, CPM, IDH3G, GPHA2, ST8SIA1, CHODL, OR4K2, PDCD6IP, EPHB1, PNN, LNPEP, HCN3, SEPTIN4, CD109, PTRH1, ACSS2, IGFBP2, TRMU, CCDC191, TNNT1, CHCHD10, PI4K2A, CA14,
SFXN5, LETM2, GTPBP8, DEPDC5, SLC44A1, OCIAD1, DCAF8, ESAM, MED21, CCP110, EGFLAM, F11, GXYLT1, CLDN5, EDIL3, TNFSF8, ICAM1, IGSF9B, OR5J2, HPSE, CEBPG, FLYWCH2, EOGT, SYT3, SAMD10,
DDRGK1, PRDX1, SGK1, SCN1A, IWS1, PAPPA, PIEZO1, OSTF1, SOX13, HSP90B1, TENT5D, CCDC120, ITPK1, EFHC2, TSPAN2, PIDD1, ARHGAP5, SUCLA2, C8G, HJURP, SLU7, PNPLA6, ODAM, GBGT1, DNAJC11,
SPATA31F1, FAF2, NCCRP1, MBIP, GATM, SBK3, CLVS1, POLA1, KLF1, NDUFB8, PTCHD1, STAG2, RBMS1, MAP7D1, GAREM2, PATL2, CSF1, ERVFRD-1, MLPH, CDX4, HAPLN4, CD248, ZSCAN5B, SNX19, RHOA,
NHLRC2, DDIT3, LRIG3, CORO6, DEPTOR, ARHGEF15, EPAS1, KCNS3, PRKD1, CERS2, ANKRD34B, NAGS, FBXO3, TMEM171, SLC2A1, RTN4IP1, COL27A1, TAGLN3, ABCB9, H1-2, CPTP, PCYOX1L, PAQR7, RNF112, TRIM6-TRIM34,
CAVIN1, DDR1, STIP1, IQSEC1, CCR10, TMEM65, EXOG, CD82, TUBAL3, SCRT1, KLHDC8A, PPARD, ITGB1, OAT, MAP4K2, RIPPLY2, BPGM, NALCN, KLHL29, IGLON5, PTAR1, FGF18, CCDC78, DMAP1, IMPDH1,
SLC25A25, MAP1B, PHGDH, HSPA9, CCR6, GREM1, UROD, ACTR1A, GPATCH11, DOCK8, RIIAD1, AMIGO1, DYRK1B, NIPSNAP2, GAB1, DRD5, UNC5B, ITFG2, FLT3, LYNX1, CDYL2, ANGPTL2, SRL, PRKCH, RGS5,
NPHS1, ZNF385A, SF3B2, MRPS28, SLC24A2, TCHP, NAPSA, GRM3, GPR22, PROM1, REG1B, PM20D2, PCDH10, EXOC6B, ARHGAP35, CARD19, LRRC71, FMNL3, CHCHD3, CNTNAP1, PHB2, TSSK1B, FSD1, IFNLR1, ACSL3,
DCK, PSEN2, CLASP2, LRRC24, SLC16A1, SNAPIN, ACADM, ZNF251, MOV10L1, CHCHD1, ANTKMT, SHE, ZMYND19, UQCRHL, CYP24A1, LLPH, NDUFAF5, ACVRL1, NOD1, ALDOA, B3GALNT2, CYP2R1, RASGRP2, FGFR2, DRG1,
TAS2R4, SCRN1, COL1A2, SIK3, ARRDC5, ZNF567, SNX14, LRCOL1, LLGL1, DDX11, BMF, YTHDC1, ALDH1A2, PODXL2, GPX2, ACP6, PSTK, N4BP3, IL6ST, SHCBP1, GPANK1, TUBB4A, CDADC1, COPS5, ADIPOR2,
MKRN3, SGCZ, CFAP100, HADHB, ADPRH, PHACTR3, CST3, RUSC1, NDUFS1, KAT5, VEGFB, KL, FNBP1, SHROOM4, PHYH, MYO1A, FAM227A, PIP5KL1, DNAJC25, KIAA0930, EPS15, PSMB1, TJP2, IK, NRG3,
ACTG2, FAN1, CKAP5, MROH1, NUS1, ZNF91, ITGA5, ATP5F1C, FUT9, RSAD2, MGAT5, LHFPL6, RAD50, CXXC5, ARFGEF2, TMEM33, TIMM23, TLCD3B, PCDHB15, MEFV, FRMD4B, CLEC4D, ARHGAP23, PKN3, SERINC3,
RCAN2, MAGEA10, LDLRAD3, SMPDL3A, TRMT2B, LPAR6, VAMP1, CDCA2, FA2H, MAST2, CNDP1, DCUN1D4, ERMARD, CHGB, TBC1D15, ABCF2, CD55, FBXO33, GOLIM4, C6orf163, ELOVL5, SLC20A2, PLS1, TTLL5, PDZD7,
FTO, CDH18, GBF1, C1QL4, ITGA3, RGS11, NTAQ1, H4C16, CAPN2, FAM78B, PPM1N, SYDE1, PAQR6, LIG4, CHCHD7, TREML1, SLC35A5, HYKK, WDR54, LRP2, PLEKHG2, SNX9, SOX15, COX7B, ISCU,
TIMM10, SULT6B1, CCDC187, STK36, RPS4Y1, SNX29, MIER1, SENP5, SYNPO2L, SC5D, HSPA4, SEMA6D, TXNDC16, PTER, RDH14, ITGB4, RAB33A, PHF1, GIMAP1-GIMAP5, MUL1, KRT31, BPNT1, SLC38A5, FGF16, S100A1,
NOTCH2, SLC45A1, METTL3, FCN1, CNN3, MTERF2, TRIP6, KLK14, OMP, OPTC, ADHFE1, ATG3, FBXO22, SCARF2, PDP2, TREX2, STIL, CARD6, MALSU1, DNAH6, BCL2L14, PDIA6, ICMT, DHDDS, SNX25,
TH, TLL1, TMEM192, FAM193A, LRRC34, NDUFA6, SNX6, SHOC1, CNNM2, NFATC3, PIRT, HAUS2, ATP1B3, SMARCC2, SIPA1L2, CACNA2D2, PLCXD2, ENDOG, CIB3, SOS1, SLC36A1, MMP27, HCFC1R1, PMP22, KYAT1,
JRKL, FAM114A2, MEN1, PLP1, HIPK3, CYP27A1, ATP6V1G1, ZDHHC9, CCDC18, KCNJ8, BPIFB2, PSMA6, URGCP, MAN1A1, DTWD2, EMB, ABCA2, SERPINB7, ARRB1, SYT2, DNAJC5B, TIFA, HNRNPR, MAGEB1, FAU,
SPOP, AZIN2, KCTD20, ACADL, MIER3, SPRY4, OR10Q1, ZFTRAF1, PDCL, CHPF2, RNF166, CTNS, ADAMTS6, IQSEC3, NFIA, NAA50, C1orf198, MID2, ZCCHC17, HSD17B7, SLC25A42, SCGN, ZNF182, DRC7, CXCL3,
LAYN, GLB1L, GABRG3, STRBP, BLTP3B, BOK, EYA4, TXNRD1, ARHGAP29, MSANTD3, CPNE3, HAS3, OSBPL9, ITGA8, NDUFA1, LMTK1, HIPK2, ABCD3, TSPAN11, LARP4, CCR2, JUP, SNPH, PAIP2B, EIF2S2,
MIF4GD, NOXA1, MSANTD4, PHF5A, RRP1B, DMAC2L, BMERB1, IDH2, ATP8B1, SCN4B, CHD9, HPN, DCTN1, STARD5, MKNK1, PLXNB3, CCDC97, PKD2L1, FAM20C, PANX1, SOS2, BCOR, OGDHL, NTRK2, CDC42EP4,
RNF13, MAP3K9, MOCS2, ATP5PB, PEX13, CMTM2, HMGXB4, PDLIM7, FYB1, TMEM25, MAB21L2, CRYGS, PNKD, ABCC2, SERF2, HS6ST3, TBC1D9B, PTGER1, RDH16, CKM, PLSCR5, NEFL, XKR6, BMX, CRBN,
DAAM1, DRC4, LRRC47, BCAS3, SLC25A10, SLC1A7, THRAP3, SPARCL1, DENND6A, MYO1D, DEGS1, LOC100129361, ZNF385B, GADD45A, HGS, SCAMP1, FASTKD2, DRC11, FNIP2, AVL9, DPYSL2, CDH5, CLSTN2, CHEK2, POM121L2,
CMTM5, CTNNBIP1, COL8A2, CNTNAP2, ZSWIM9, PSME4, GALNT13, IRGQ, PMM2, S100B, PKP3, BCAT1, DIPK2A, RAB21, MPZL1, TSGA10, COPS3, ATP5MG, CLIC1, SERPINB1, BCKDHB, LOC101929469, ZNF3, CDC50A, CDC50B,
CRELD1
